GO term: neuronal-glial interaction involved in cerebral cortex radial glia guided migration
Species: Bos taurus
Database: Gene Ontology annotations
Description: The changes in adhesion between neuronal cells and glial cells as a component of the process of cerebral cortex glial-mediated radial cell migration.
Identifier: GO:0021812
Synonyms: neuronal-glial interaction involved in cerebral cortex glial-mediated radial migration
Parent terms: is a cell-cell adhesion; part of cerebral cortex radial glia-guided migration
Aspect: biological process
Evidence codes: IEA electronic annotation

Genes annotated directly (1):
- LAMB1 (laminin subunit beta 1): involved in, IEA
